Organism: Homo sapiens
Source: ChEA3 tissue library, prostate
Content: genes co-expressed with the factor in samples of this tissue

Co-expressed genes (300):
RNF169 RC3H1 ZC3H11A ASH1L CEP350 MGA TOR1AIP2 RALGAPA1 ZNF407 GPATCH2L USP6NL SETD2 USP34 CACUL1 PCF11 FRYL NF1 HELZ NHLRC2 MYO9A ARHGAP12 SETX MLLT10 ZBTB37 LRP6
ERCC6L2 PATJ BIRC6 MED13L ARHGEF12 BRWD1 TET1 MACF1 SMG1 ZNF451 DYRK1A VPS13D DOCK1 LCOR TET2 SLF2 MDM4 BLTP1 USP47 RFFL VTI1A KMT2A EPG5 SBF2 XRN1
CRYBG3 VPS13C ATM ARIH1 HERC1 NBPF9 TCP11L2 ATXN7 DNAH14 RICTOR ZMYM2 BTAF1 CHD2 RABGAP1L EMSY SMG1P3 ATAD2B UTY TAOK1 CPLANE1 WDFY3 MLH3 SMAD2 RP11-274B21.1 TBC1D12
ZNF141 HERC4 RUFY2 SMG1P1 TRIP11 KMT2C INSYN2A INO80D CCDC186 UBN2 SYNE2 ZNF507 NOTCH2NLA FBXL20 CHD9 ATG2B BRAF TUT4 RP11-176H8.1 SPG11 PCNX1 KANSL1 ESCO1 DYNC2H1 LATS1
AKAP13 ZNF460 MDN1 NIPBL GDAP2 ZNF483 USF3 NFAT5 BRWD3 HIPK3 AFG2A ZNF264 RESF1 PTPN3 ARID2 LINS1 DOCK5 ATF7IP POU2F1 PIK3C2A SMG1P5 MON2 B3GALNT2 MTR AGO3
CTNND1 CCSER2 SENP5 TVP23C UBR1 DENND4A ALMS1 RANBP17 BMS1P1 NBEA BPTF MBD5 CCDC7 RAB3IP PHC3 RSKR SFT2D2 N4BP2 INTS6 FER MED13 OTUD7B ARID5B UBR4 RAB3B
DIP2C-AS1 ZDBF2 ZNF354B AFF1 ZNF484 MRTFB NUFIP2 TASOR2 NBPF19 AHNAK TNRC6B PRDM2 DENND4C RAPGEF2 ZNF609 MTRNR2L1 RAB30 BACH1 ZNF268 KIAA1217 ZNF426 RAD51AP1P1 PCM1 TBCK ZNF124
CHD7 USP24 RGPD5 FGD4 KIAA0825 TP53BP1 ZNF37BP TRPM7 REV3L ZNF462 SCAF8 PTPN14 DICER1 ZNF236 BTRC NEDD4 ZNF292 ZNF33B AC092881.1 MPDZ ZNF808 AK3P5 ZNF493 CRLF3 RGPD8
REL HECTD1 RP11-437B10.1 ZNF417 ZNF782 PPP1R9A ZRANB1 RNF213 KMT5B LARP4B LYST QTRT2 SHPRH WDR11 TTBK2 ZKSCAN8 TOGARAM1 RASAL2 ELF2 RIC1 CDK12 AC004813.1 DMTF1 RFX7 EPC1
TSC1 DOCK9 FNBP4 ERC1 CFAP70 NAA25 ZNF160 ZSCAN30 WDR19 VCPIP1 PTAR1 PFN1P2 JMJD1C RP11-453N18.1 VMP1 PARP8 MTRNR2L12 N4BP2L2 RP11-632K20.7 LHX4 PIKFYVE CNOT4 SP1 TRDMT1 MYSM1
RP11-325E14.5 RORA MORC3 CENPC USP53 STRN ANKRD36 CCSER1 CFLAR POLK TLK2 UTRN CCDC144BP STXBP4 SNX13 CLMN EXOSC6 LNPEP TSSC2 SON SPEN UVRAG SFMBT2 ZNF81 DOP1A
NPIPB4 FRMD4A SOS1 RELCH ARL17B EFCAB13 PHLPP2 MTRNR2L8 SOS2 LRRC37B RBM33 GOLGB1 AC109486.1 TTC17 ZNF891 ATP6V0A2 RLIM ZNF470 MCM9 HELB LONRF2 ZNF677 DNHD1 ATXN2 ZNF280D

Transcription factor: ZBED6 (zinc finger BED-type containing 6)
